SHC1 (Homo sapiens): relations recorded in curated interaction databases

SHC1 interacts with AAR2 (BioGRID) [PMID 28515276]; ABL1 (BioGRID) [PMID 8112292, 10194451, 19380743, 36736316]; ABL2 (BioGRID) [PMID 36736316]; ACACA (BioGRID) [PMID 19380743]; ACLY (IntAct/BioGRID) [PMID 19380743, 31980649]; ACOT9 (IntAct/BioGRID) [PMID 31980649]; ACTA1 (BioGRID) [PMID 19380743]; ACTB (BioGRID) [PMID 19380743, 24189400]; ACTG1 (BioGRID) [PMID 24189400]; ACTN4 (BioGRID) [PMID 19380743]; AIFM1 (BioGRID) [PMID 19380743]; AKAP12 (IntAct/BioGRID) [PMID 31980649]; ALK (IntAct/BioGRID/HPRD) [PMID 9174053, 11888936, 33961781, 35384245]; AMD1 (IntAct/BioGRID) [PMID 28514442, 33961781]; ANKS1A (IntAct/BioGRID) [PMID 31980649]; ANKS1B (IntAct/BioGRID) [PMID 31980649]; ANP32B (IntAct/BioGRID) [PMID 31980649]; ANXA2 (BioGRID) [PMID 19380743]; AP1B1 (IntAct/BioGRID) [PMID 28514442]; AP2A1 (IntAct/BioGRID/HPRD) [PMID 11302736, 19380743, 24189400, 28514442, 31980649, 33961781]; AP2A2 (IntAct/BioGRID/HPRD) [PMID 8617812, 19380743, 24189400, 31980649]; AP2B1 (IntAct/BioGRID) [PMID 19380743, 31980649]; AP2M1 (IntAct/BioGRID) [PMID 19380743, 24189400, 31980649]; AP2S1 (IntAct/BioGRID) [PMID 31980649]; APP (IntAct/BioGRID/HPRD) [PMID 11877420, 12485888].
SHC1 interacts with AR (IntAct/BioGRID) [PMID 24728074]; ARAP1 (BioGRID) [PMID 19380743]; ARHGAP32 (BioGRID) [PMID 12446789]; ARHGEF5 (IntAct/BioGRID) [PMID 24189400, 31980649]; ATAD3B (BioGRID) [PMID 19380743]; ATF2 (BIND) [PMID 15546613]; AXL (BIND/HPRD) [PMID 8610109]; BCL3 (HPRD) [PMID 11707390]; BCR (BioGRID/HPRD) [PMID 9209414, 19380743]; BRCC3 (IntAct/BioGRID) [PMID 31980649]; BUB1 (IntAct/BioGRID) [PMID 24412244]; C11orf58 (IntAct/BioGRID) [PMID 21900206]; CAD (IntAct/BioGRID) [PMID 19380743]; CALCOCO2 (IntAct/BioGRID/HPRD) [PMID 16189514, 31515488]; CALD1 (BioGRID/HPRD) [PMID 10559276]; CAMK2A (IntAct) [PMID 32814053]; CAPNS1 (IntAct/BioGRID) [PMID 31980649]; CBL (IntAct/BioGRID/HPRD) [PMID 8621719, 8662998, 8950973, 9434624, 9461587, 9541596 and 6 more]; CBLB (BioGRID/HPRD) [PMID 9614102]; CBLC (IntAct/BioGRID) [PMID 21900206]; CCDC6 (BioGRID) [PMID 8183561, 9047384, 28213521, 32062451]; CCT2 (BioGRID) [PMID 19380743]; CCT6A (BioGRID) [PMID 19380743]; CD22 (BioGRID/HPRD) [PMID 10748054, 18024433]; CD247 (BIND/IntAct/BioGRID/HPRD) [PMID 7544002, 7680435, 8235613, 8647168, 8656061, 9685404].
SHC1 interacts with CD3D (BioGRID) [PMID 8647168]; CD3E (IntAct/HPRD) [PMID 11855827]; CD3G (BioGRID) [PMID 8647168]; CD81 (BioGRID/HPRD) [PMID 14676841, 30024968]; CDC25C (IntAct/BioGRID) [PMID 28514442, 33961781]; CDC5L (IntAct/BioGRID) [PMID 20467437]; CDH5 (IntAct/BioGRID/HPRD) [PMID 11950700]; CEACAM1 (IntAct/BioGRID/HPRD) [PMID 11694516, 15467833]; CEP170 (IntAct/BioGRID) [PMID 26638075]; CFTR (IntAct) [PMID 35156780, 36012204]; CHMP4B (BioGRID) [PMID 31586073]; CLIC4 (BioGRID) [PMID 26344197]; CLPP (BioGRID) [PMID 32628020]; CLTC (BioGRID) [PMID 19380743]; CORO1C (BioGRID) [PMID 19380743]; CORO2B (IntAct/BioGRID) [PMID 28514442, 33961781]; CRK (IntAct/BioGRID/HPRD) [PMID 8035825, 9617486, 10464310, 16729043, 19380743, 23397142]; CRKL (BioGRID/HPRD) [PMID 9344843, 9461587]; CS (BioGRID) [PMID 32877691, 34079125]; CSF1R (BioGRID/HPRD) [PMID 7520523, 10025673]; CSF2RB (IntAct/BioGRID/HPRD) [PMID 10704825, 10891441, 15194700, 16437163]; CSF3R (BioGRID/HPRD) [PMID 9824671, 14557262, 17001306]; CSK (IntAct/BioGRID/HPRD) [PMID 7516469, 12048194, 19380743]; CTTN (BioGRID) [PMID 35271311]; CUL9 (BioGRID) [PMID 33961781].
SHC1 interacts with CYCS (BIND) [PMID 16051147]; DAG1 (BioGRID/HPRD) [PMID 11724572]; DDB1 (IntAct/BioGRID) [PMID 19380743, 31980649]; DDR1 (BIND/IntAct/BioGRID/HPRD) [PMID 9659899, 10783152, 22057045]; DDR2 (IntAct/BioGRID/HPRD) [PMID 11884411, 35384245]; DDX19B (BioGRID) [PMID 33961781]; DDX5 (BioGRID) [PMID 19380743]; DNAJA1 (BioGRID) [PMID 19380743]; DNAJA2 (IntAct/BioGRID) [PMID 19380743]; DNM2 (IntAct/BioGRID) [PMID 19380743]; DOK1 (BioGRID/HPRD) [PMID 10822173, 11071635, 22974441]; DOK2 (BioGRID) [PMID 10822173]; DUSP23 (IntAct/BioGRID) [PMID 21900206]; E2F1 (BIND) [PMID 11799066, 11799067, 15706352, 15731768]; E2F2 (BIND) [PMID 15706352]; E2F3 (BIND) [PMID 15706352]; E2F4 (BIND) [PMID 11799066, 11799067, 15525513, 15706352, 15782160, 15861133]; EEF2 (IntAct/BioGRID) [PMID 31980649]; EFTUD2 (BioGRID) [PMID 28515276]; EGF (BioGRID) [PMID 9020193]; EGFR (BIND/IntAct/DIP/BioGRID/HPRD) [PMID 1623525, 7506413, 7518560, 7542744, 7542991, 8034616 and 50 more]; EGR2 (BIND) [PMID 11909874]; EGR3 (BIND) [PMID 11909874]; ELP1 (IntAct/BioGRID) [PMID 19380743]; EPHA2 (BioGRID/HPRD) [PMID 12400011].
SHC1 interacts with EPHA4 (IntAct/BioGRID) [PMID 35384245]; EPHA5 (IntAct/BioGRID) [PMID 35384245]; EPOR (BioGRID/HPRD) [PMID 8400282]; EPS8 (BioGRID/HPRD) [PMID 7791787]; ERBB2 (BIND/IntAct/BioGRID/HPRD) [PMID 8665853, 9019162, 9590694, 9710588, 9756944, 10085134 and 8 more]; ERBB3 (BIND/IntAct/BioGRID/HPRD) [PMID 8665853, 9019162, 9590694, 9694850, 9756944, 11546794 and 6 more]; ERBB4 (BIND/IntAct/BioGRID/HPRD) [PMID 9019162, 16273093, 16729043, 22973453, 24658140]; ERRFI1 (IntAct/BioGRID) [PMID 24189400]; ESR1 (IntAct/BioGRID/HPRD) [PMID 11773443, 16113100, 20935677]; EZR (IntAct/BioGRID) [PMID 29568061]; FAM118B (IntAct/BioGRID) [PMID 21900206]; FASN (BioGRID) [PMID 19380743]; FASTKD3 (IntAct) [PMID 20869947]; FBXW7 (IntAct/BioGRID) [PMID 24412244]; FCGR1A (IntAct) [PMID 9716598]; FCGR2A (HPRD) [PMID 10382761]; FCGR2B (IntAct/BioGRID) [PMID 8940017, 10382761]; FCGR3A (BioGRID/HPRD) [PMID 8235613, 9378963]; FGFR1 (BioGRID/HPRD) [PMID 7514169, 7559490, 18022941]; FGFR2 (BioGRID) [PMID 18840094]; FGFR4 (IntAct/BioGRID) [PMID 35384245]; FLT1 (BioGRID/HPRD) [PMID 10749680]; FLT4 (BioGRID/HPRD) [PMID 7675451, 7970715, 8662748, 9927207]; FOXM1 (BIND) [PMID 15654331]; FYN (IntAct/HPRD) [PMID 7516469].
SHC1 interacts with GAB1 (IntAct/BioGRID/HPRD) [PMID 9804835, 11278704, 11707404, 12808090, 14982882, 24728074]; GAB2 (IntAct/BioGRID/HPRD) [PMID 9885561, 10704825, 11782427, 12135708, 14982882]; GAGE1 (IntAct) [PMID 7798267]; GAREM1 (IntAct/BioGRID) [PMID 28514442, 31980649, 33961781]; GBF1 (BioGRID) [PMID 31519766]; GEMIN7 (IntAct/BioGRID) [PMID 21900206]; GFAP (BioGRID) [PMID 24189400]; GH1 (BioGRID) [PMID 7535773]; GHR (BioGRID/HPRD) [PMID 7535773, 9632636]; GNL1 (BioGRID) [PMID 7953556]; GRAP (IntAct/HPRD) [PMID 8995379]; GRAP2 (HPRD) [PMID 9872323]; GRB2 (BIND/IntAct/DIP/BioGRID/HPRD) [PMID 7505797, 7514169, 7515480, 7516467, 7524086, 7529871 and 115 more]; GRB7 (BioGRID/HPRD) [PMID 7907978, 8940081]; GRN (IntAct/BioGRID) [PMID 31980649]; GRPEL1 (IntAct/BioGRID) [PMID 31980649]; HAX1 (BioGRID) [PMID 19380743]; HDAC4 (BioGRID) [PMID 27684187]; HIF1A (BioGRID) [PMID 12114320]; HMOX2 (IntAct/BioGRID) [PMID 21900206]; HNRNPA2B1 (IntAct/BioGRID) [PMID 24189400]; HNRNPC (IntAct/BioGRID) [PMID 31980649]; HNRNPH1 (BioGRID) [PMID 19380743]; HNRNPU (BioGRID) [PMID 24189400]; HOXA3 (BioGRID) [PMID 19380743].
SHC1 interacts with HOXD10 (BIND) [PMID 8887653]; HSP90AA1 (BioGRID) [PMID 19380743]; HSP90AB1 (BioGRID) [PMID 19380743]; HSPA1A (BioGRID) [PMID 19380743, 24189400, 31980649]; HSPA1B (BioGRID) [PMID 19380743, 24189400, 31980649]; HSPA1L (BioGRID) [PMID 19380743]; HSPA4 (IntAct/BioGRID) [PMID 31980649]; HSPA5 (IntAct/BioGRID) [PMID 19380743, 31980649]; HSPA6 (BioGRID) [PMID 19380743]; HSPA7 (BioGRID) [PMID 19380743, 24189400, 31980649]; HSPA8 (IntAct/BioGRID) [PMID 19380743, 24189400, 31980649, 32687490]; HSPA9 (IntAct/BioGRID) [PMID 19380743, 31980649]; HSPB1 (IntAct/BioGRID) [PMID 31980649]; HSPH1 (IntAct/BioGRID) [PMID 31980649]; IARS1 (BioGRID) [PMID 19380743]; IGF1R (BIND/IntAct/DIP/BioGRID/HPRD) [PMID 7541045, 7559507, 8776723, 14764897, 15629149, 16113100 and 1 more]; IL2 (HPRD) [PMID 10662798]; IL2RB (BioGRID/HPRD) [PMID 7499411, 8294403, 8643566, 8700888, 10602027]; IL2RG (BioGRID/HPRD) [PMID 8643566]; IL4R (BioGRID/HPRD) [PMID 10652211, 11714803, 16030287]; IL6ST (BioGRID) [PMID 7963520, 9126968]; ILK (IntAct/BioGRID) [PMID 21900206]; INPP5D (BIND/IntAct/BioGRID/HPRD) [PMID 8643691, 10194451, 10358772, 10570274, 10704825, 10748054 and 8 more]; INPPL1 (IntAct/BioGRID/HPRD) [PMID 9660833, 10194451, 11349134, 19380743, 19770167]; INSR (BIND/IntAct/DIP/BioGRID/HPRD) [PMID 7499194, 7559507, 9083103, 9593725, 10340378, 10803466 and 1 more].
SHC1 interacts with IPO4 (IntAct/BioGRID) [PMID 31980649]; IPO7 (IntAct/BioGRID) [PMID 31980649]; IQGAP1 (IntAct/BioGRID) [PMID 19380743, 20075861]; IRS1 (BIND/HPRD) [PMID 7499194, 9202037]; IRS2 (HPRD) [PMID 11505033, 15705774]; ITGA6 (HPRD) [PMID 7556090]; ITGAV (BioGRID) [PMID 19889638]; ITGB1 (BioGRID) [PMID 19889638]; ITGB3 (BIND/BioGRID/HPRD) [PMID 10896934, 10964917, 19889638]; ITGB4 (BioGRID/HPRD) [PMID 7556090, 9171350, 11044453, 11733063, 35831314]; JAK2 (BioGRID/HPRD) [PMID 7535773, 7628388, 8808687, 9126968, 9484913]; JARID2 (BIND) [PMID 15542826]; JUN (BIND) [PMID 15546613]; JUP (IntAct/BioGRID) [PMID 31980649]; KCNK3 (IntAct) [PMID 36012204]; KDM1A (IntAct/BioGRID) [PMID 31980649]; KDM5A (BIND) [PMID 15949438]; KDR (IntAct/BioGRID/HPRD) [PMID 10319320, 10749680, 11950700, 12214271]; KIF14 (BioGRID) [PMID 31586073]; KIF20A (BioGRID) [PMID 31586073]; KIT (IntAct/BioGRID) [PMID 24728074]; KRT1 (BioGRID) [PMID 19380743]; KRT10 (BioGRID) [PMID 19380743]; KRT13 (BioGRID) [PMID 19380743]; KRT14 (BioGRID) [PMID 19380743].
SHC1 interacts with KRT16 (BioGRID) [PMID 19380743]; KRT17 (BioGRID) [PMID 19380743]; KRT18 (IntAct/HPRD) [PMID 12577067]; KRT2 (BioGRID) [PMID 19380743]; KRT3 (BioGRID) [PMID 19380743]; KRT4 (BioGRID) [PMID 19380743]; KRT5 (BioGRID) [PMID 19380743]; KRT6A (BioGRID) [PMID 19380743]; KRT77 (BioGRID) [PMID 19380743]; KRT9 (BioGRID) [PMID 19380743]; LCK (HPRD) [PMID 12237775]; LCP2 (IntAct/BioGRID/HPRD) [PMID 9716598, 9872323]; LGALS3BP (BioGRID) [PMID 24189400]; LRP1 (BioGRID/HPRD) [PMID 11854294, 12789267]; LRRK1 (IntAct/BioGRID) [PMID 20697350, 24947832, 31980649]; LTK (IntAct/BioGRID/HPRD) [PMID 7650032, 9223670, 35384245]; LYN (IntAct/BioGRID/HPRD) [PMID 7516469, 7650013]; MAP1LC3A (BioGRID) [PMID 30109811]; MAP4K1 (HPRD) [PMID 9346925]; MAP4K3 (BioGRID) [PMID 32640226]; MAP4K5 (BioGRID) [PMID 32640226]; MAPK1 (IntAct/DIP/BioGRID/HPRD) [PMID 10996427, 23584453]; MAPK14 (HPRD) [PMID 15688026]; MAPK6 (IntAct/BioGRID) [PMID 21900206]; MAPK8 (HPRD) [PMID 15688026].
SHC1 interacts with MAPKAPK2 (BioGRID/HPRD) [PMID 15094067]; MAT1A (BioGRID) [PMID 26344197]; MBD1 (BIND) [PMID 14633992]; MECP2 (BIND) [PMID 14633992]; MED6 (BIND) [PMID 15808511]; MET (IntAct/BioGRID/HPRD) [PMID 7731718, 9660480, 24728074]; MME (HPRD) [PMID 9659899]; MOV10 (BioGRID) [PMID 22658674]; MPL (HPRD) [PMID 9122198]; MRPL44 (IntAct/BioGRID) [PMID 21900206]; MST1R (BioGRID/HPRD) [PMID 8918464]; MTMR14 (IntAct/BioGRID) [PMID 31980649]; MTPN (BioGRID) [PMID 33961781]; MYH10 (BioGRID) [PMID 19380743]; MYH11 (BioGRID) [PMID 19380743]; MYH14 (BioGRID) [PMID 19380743]; MYH9 (IntAct/BioGRID) [PMID 19380743, 24189400]; MYO1C (IntAct/BioGRID) [PMID 19380743]; MYO1D (IntAct/BioGRID) [PMID 19380743]; NCAPD2 (IntAct/BioGRID) [PMID 31980649]; NGFR (BioGRID/HPRD) [PMID 7541035]; NPM1 (HPRD) [PMID 8633037]; NTRK1 (BIND/IntAct/BioGRID/HPRD) [PMID 8155326, 8183561, 8226808, 8577769, 8610109, 9856458 and 6 more]; NTRK2 (BioGRID/HPRD) [PMID 10092678, 12419535, 26253177, 28213521]; NTRK3 (IntAct/BioGRID/HPRD) [PMID 7657612, 10092678, 35384245].
SHC1 interacts with NUDT21 (IntAct/BioGRID) [PMID 21900206]; NXF1 (BioGRID) [PMID 22658674]; OSGEP (IntAct/BioGRID) [PMID 21900206]; OXT (IntAct/BioGRID) [PMID 28514442, 33961781]; PAG1 (BioGRID/HPRD) [PMID 10790433]; PAICS (IntAct/BioGRID) [PMID 31980649]; PAK1 (HPRD) [PMID 15688026]; PARP1 (BIND) [PMID 15808511]; PCM1 (BioGRID) [PMID 8183561, 9047384, 28213521, 32062451]; PDCD2L (BioGRID) [PMID 33961781]; PDGFRB (BIND/BioGRID/HPRD) [PMID 8195171, 8890167]; PEAK1 (IntAct/BioGRID) [PMID 28514442, 33961781]; PEAK3 (BioGRID) [PMID 35192416]; PIH1D1 (BioGRID) [PMID 28515276]; PIK3C2B (BioGRID) [PMID 11533253]; PIK3R1 (BIND/IntAct/BioGRID/HPRD) [PMID 7537361, 8621719, 8662998, 9541596, 16135792, 16219545 and 3 more]; PIK3R2 (IntAct/BioGRID/HPRD) [PMID 8662998, 19380743]; PLCG1 (BioGRID/HPRD) [PMID 8662733, 10652211]; PLCG2 (BioGRID/HPRD) [PMID 8226808, 10623845, 12135708]; PLEC (HPRD) [PMID 12577067]; PLEKHA4 (BioGRID) [PMID 31091453]; PLIN3 (IntAct/BioGRID) [PMID 31980649]; PLPP3 (HPRD) [PMID 16099422]; PLS3 (BioGRID) [PMID 26344197]; PLSCR1 (BioGRID/HPRD) [PMID 12009895, 12871937].
SHC1 interacts with POLR2A (BIND) [PMID 15899964]; PPP1R8 (BioGRID) [PMID 26344197]; PPP1R9B (IntAct/BioGRID) [PMID 19380743]; PPP2R2A (IntAct/BioGRID) [PMID 31980649]; PPP2R2D (IntAct/BioGRID) [PMID 31980649]; PPP2R5A (BioGRID/HPRD) [PMID 11884620, 19380743]; PRDX1 (BioGRID) [PMID 19380743]; PRKAA1 (BioGRID) [PMID 30109811]; PRKCA (HPRD) [PMID 12052829]; PRKCD (IntAct/BioGRID/HPRD) [PMID 12024011, 17956904, 19380743, 31980649]; PRKDC (BioGRID) [PMID 19380743]; PRKRA (IntAct/BioGRID) [PMID 21900206]; PRMT5 (BioGRID) [PMID 19380743]; PRNP (BioGRID) [PMID 36543142]; PROCR (IntAct/BioGRID) [PMID 31980649]; PRSS3 (IntAct/BioGRID) [PMID 24189400]; PSPH (IntAct/BioGRID) [PMID 26344197, 31515488]; PSTPIP2 (IntAct/BioGRID) [PMID 19380743]; PTK2 (BIND/BioGRID/HPRD) [PMID 9148935, 11980671]; PTK2B (HPRD) [PMID 7544443]; PTPN11 (IntAct/BioGRID/HPRD) [PMID 10650943, 11453982, 16729043, 35384245]; PTPN12 (IntAct/BioGRID/HPRD) [PMID 7929214, 8626541, 19380743, 24189400, 24412244, 27880917 and 4 more]; PTPN2 (BioGRID/HPRD) [PMID 9488479]; PTPN6 (HPRD) [PMID 8541543]; PTPRA (IntAct) [PMID 28065597].
SHC1 interacts with PXN (IntAct/BioGRID) [PMID 31980649, 34079125]; PYCR2 (IntAct/BioGRID) [PMID 31980649]; RAB25 (BioGRID) [PMID 37232246]; RAB3GAP2 (BioGRID) [PMID 19380743]; RAPGEF1 (BioGRID/HPRD) [PMID 9344843]; RASA1 (HPRD) [PMID 8155326]; RASAL2 (IntAct/BioGRID) [PMID 28514442, 33961781]; RB1 (BIND/IntAct/BioGRID) [PMID 15949438, 24412244]; RBL2 (BIND) [PMID 15525513, 15861133]; RET (BIND/IntAct/BioGRID/HPRD) [PMID 8183561, 9047383, 9047384, 15677445, 28213521, 32062451]; RFFL (IntAct/BioGRID) [PMID 26186194, 28514442, 33961781]; RHOBTB1 (BIND) [PMID 15949438]; RIN3 (IntAct/BioGRID) [PMID 32552912]; RMDN1 (BioGRID) [PMID 26344197]; RPS19 (BioGRID) [PMID 19380743]; RPS28 (IntAct) [PMID 31585087]; RUVBL1 (BioGRID) [PMID 19380743]; RUVBL2 (BioGRID) [PMID 19380743]; S100A6 (IntAct/BioGRID) [PMID 31980649]; S100A7 (BioGRID) [PMID 19380743]; S100A8 (IntAct/BioGRID) [PMID 19380743, 24189400]; S100A9 (IntAct/BioGRID) [PMID 19380743, 24189400]; SCLT1 (IntAct/BioGRID) [PMID 26638075]; SEC16A (IntAct/BioGRID) [PMID 19380743]; SFN (IntAct/BioGRID) [PMID 31980649].
SHC1 interacts with SH2B2 (BioGRID/HPRD) [PMID 9233773]; SH3BGRL3 (HPRD) [PMID 16729043]; SHC2 (IntAct/BioGRID) [PMID 28514442, 33961781]; SHCBP1 (BioGRID/HPRD) [PMID 10086341]; SIRPA (BioGRID) [PMID 15888547]; SIRT4 (IntAct) [PMID 25525879]; SLC25A11 (IntAct/BioGRID) [PMID 31980649]; SMAD4 (IntAct/BioGRID) [PMID 24412244]; SMARCA4 (BIND) [PMID 15780937]; SNX27 (BioGRID) [PMID 34315543]; SOS1 (IntAct/BioGRID/HPRD) [PMID 7520523, 7559490, 7760801, 8021500, 8235613, 8490966 and 16 more]; SOS2 (BioGRID/HPRD) [PMID 9199344, 10675333, 19380743]; SP1 (HPRD) [PMID 7933095]; SPTA1 (IntAct/BioGRID) [PMID 19380743]; SPTAN1 (BioGRID) [PMID 19380743]; SPTBN1 (BioGRID) [PMID 19380743]; SRC (BIND/IntAct/DIP/BioGRID/HPRD) [PMID 7499252, 7515480, 8939605, 9388490, 10482988, 10971656 and 4 more]; SSBP1 (BioGRID) [PMID 32877691]; STAT5A (IntAct/BioGRID/HPRD) [PMID 10996427, 23397142]; STAT5B (BioGRID/HPRD) [PMID 10996427, 16729043]; STXBP1 (BioGRID) [PMID 26344197]; SUV39H2 (IntAct/BioGRID) [PMID 21900206]; SYK (IntAct/HPRD) [PMID 10482988, 32814053]; TAF1 (BIND) [PMID 15899964, 15988478]; TBRG4 (BioGRID) [PMID 32877691].
SHC1 interacts with TEC (BioGRID/HPRD) [PMID 11825908, 19380743]; TEK (IntAct/BioGRID/HPRD) [PMID 14665640]; TGFBR2 (IntAct) [PMID 17440088, 17673906]; THRA (BIND) [PMID 15808511]; TIMM50 (BioGRID) [PMID 19380743]; TMED1 (IntAct/BioGRID) [PMID 31980649]; TOP3B (BioGRID) [PMID 35748872]; TPR (HPRD) [PMID 11896612]; TRIM15 (BioGRID) [PMID 25450970]; TRIM67 (BioGRID) [PMID 36215168]; TUBA1A (BioGRID) [PMID 19380743]; TUBA1B (BioGRID) [PMID 19380743]; TUBA1C (BioGRID) [PMID 19380743]; TUBA4B (BioGRID) [PMID 19380743]; TUBA8 (BioGRID) [PMID 19380743]; TUBAL3 (BioGRID) [PMID 19380743]; TUBB (BioGRID) [PMID 19380743]; TUBB2B (BioGRID) [PMID 19380743]; TUBB3 (BioGRID) [PMID 19380743]; TUBB4B (BioGRID) [PMID 19380743]; TUBB6 (BioGRID) [PMID 19380743]; UBASH3B (IntAct/BioGRID) [PMID 19380743, 24189400, 28690151]; USP11 (IntAct/BioGRID) [PMID 31980649]; USP15 (BioGRID) [PMID 19380743]; USP7 (IntAct/BioGRID) [PMID 31980649].
SHC1 interacts with USP9X (IntAct/BioGRID) [PMID 19380743, 31980649]; USP9Y (IntAct/BioGRID) [PMID 19380743]; VARS1 (BioGRID) [PMID 19380743]; VAV1 (HPRD) [PMID 15688026]; VAV3 (BioGRID/HPRD) [PMID 11094073]; VPS33A (BioGRID) [PMID 29778605]; WWP2 (BioGRID) [PMID 31048545]; XPO1 (BioGRID) [PMID 26673895]; YES1 (BioGRID) [PMID 7499252]; YWHAE (IntAct/BioGRID) [PMID 11342545, 31980649]; YWHAG (IntAct/BioGRID) [PMID 31980649]; YWHAZ (IntAct) [PMID 11342545, 19218246]; ZAP70 (BIND/IntAct/BioGRID/HPRD) [PMID 8235613, 9685404, 15688026, 23267066]; ZBTB33 (BIND) [PMID 15543138]; ZBTB7A (BioGRID) [PMID 26446488].
SHC1 is in a complex with CBL (CORUM) [PMID 9716598]; ERBB2 (CORUM) [PMID 15156151]; ESR1 (CORUM) [PMID 14764897]; GRB2 (CORUM) [PMID 7556090, 8112292, 9716598, 11377828, 16621671]; IGF1R (CORUM) [PMID 14764897, 16621671]; ITGA6 (CORUM) [PMID 7556090]; ITGB4 (CORUM) [PMID 7556090]; LCP2 (CORUM) [PMID 9716598]; MEMO1 (CORUM) [PMID 15156151].